Organism: Drosophila melanogaster
Source: FlyBase gene groups

Ammonia-lyases (AMMOLYA) (1):
- Srr (Serine racemase)

Amidine-lyases (AMIDLYA) (10):
CG4306 Pal2 Tina-1 Pal1 Argl Adsl CG32196 CG10365 CG2540 CG2811

Gene group: Carbon-nitrogen lyases (CNLYA)
Identifier: FBgg0000831
Parent terms: subgroup of Lyases (LYA)
Child terms with annotated genes: Ammonia-lyases (AMMOLYA) (1); Amidine-lyases (AMIDLYA) (10)
